DNA-directed RNA polymerase II, core complex (GO:0005665)
Danio rerio, FishEnrichr library GO Cellular Component 2018

Set type: genes annotated to a Gene Ontology cellular component

Genes (14):
- polr2h (RNA polymerase II, I and III subunit H)
- polr2f (RNA polymerase II, I and III subunit F)
- polr2b (RNA polymerase II subunit B)
- polr2d (RNA polymerase II subunit D)
- polr2c (RNA polymerase II subunit C)
- polr2ea (RNA polymerase II, I and III subunit E, a)
- polr2j (RNA polymerase II subunit J)
- polr2a (RNA polymerase II subunit A)
- polr2k (RNA polymerase II, I and III subunit K)
- polr2l (RNA polymerase II, I and III subunit L)
- uri1 (URI1 prefoldin like chaperone)
- polr2g (RNA polymerase II subunit G)
- polr2eb (RNA polymerase II, I and III subunit E, b)
- polr2i (RNA polymerase II subunit I)
